# F-actin monooxygenase activity

Organism: Bos taurus
Source: Gene Ontology annotations
Aspect: molecular function
Evidence codes: IEA electronic annotation; ISS sequence or structural similarity

Catalysis of the reaction: L-methionyl-[F-actin] + NADPH + O2 + H+ = L-methionyl-(R)-S-oxide-[F-actin] + NADP+ + H2O.

Genes annotated directly (3):
- MICAL2 (microtubule associated monooxygenase, calponin and LIM domain containing 2): enables, IEA; ISS
- MICAL3 (microtubule associated monooxygenase, calponin and LIM domain containing 3): enables, IEA
- MICAL1 (microtubule associated monooxygenase, calponin and LIM domain containing 1): enables, IEA; ISS

Identifier: GO:0120501
Parent terms: is a oxidoreductase activity, acting on paired donors, with incorporation or reduction of molecular oxygen, NAD(P)H as one donor, and incorporation of one atom of oxygen
